Santalum album: curated Gene Ontology annotations
Source: UniProt-GOA
Evidence codes: IDA direct assay

(4S)-limonene synthase activity (molecular function, GO:0050552)
- MonoTPS1 ((+)-alpha-terpineol synthase): enables, IDA PMID:18541135

sesquiterpene synthase activity (molecular function, GO:0010334)
- B5A435 (Sesquiterpene synthase): enables, IDA PMID:18541135

terpene synthase activity (molecular function, GO:0010333)
- B5A434 ((+)-alpha-terpineol synthase): enables, IDA PMID:18541135
- MonoTPS1: enables, IDA PMID:18541135

geranyl diphosphate metabolic process (biological process, GO:0033383)
- B5A434: involved in, IDA PMID:18541135
- B5A435: involved in, IDA PMID:18541135

terpenoid biosynthetic process (biological process, GO:0016114)
- MonoTPS1: involved in, IDA PMID:18541135
